Organism: Arabidopsis thaliana
Source: Gene Ontology annotations
Aspect: molecular function
Evidence codes: IBA biological aspect of ancestor; IDA direct assay; IEA electronic annotation

Genes annotated directly (3):
- AT4G13780: enables, IEA; IBA
- AT5G02680: enables, IEA
- OVA1: enables, IDA PMID:9724821; IEA; IBA

GO term: methionine-tRNA ligase activity
Catalysis of the reaction: ATP + L-methionine + tRNA(Met) = AMP + diphosphate + L-methionyl-tRNA(Met).
Identifier: GO:0004825
Synonyms: methionyl-tRNA synthetase activity
Parent terms: is a aminoacyl-tRNA ligase activity
